# TG(20:4(5Z,8Z,11Z,14Z)/22:4(7Z,10Z,13Z,16Z)/20:5(5Z,8Z,11Z,14Z,17Z))

Organism: Homo sapiens
Source: Harmonizome dataset HMDB Metabolites of Enzymes
Set type: metabolite
Association: protein-metabolite associations by manual literature curation
Measurement: association by literature curation

Genes (34):
- APOA1 (apolipoprotein A1)
- APOA4 (apolipoprotein A4)
- APOA5 (apolipoprotein A5)
- APOB (apolipoprotein B)
- APOC3 (apolipoprotein C3)
- APOE (apolipoprotein E)
- CD36 (CD36 molecule (CD36 blood group))
- CEL (carboxyl ester lipase)
- CES1 (carboxylesterase 1)
- CETP (cholesteryl ester transfer protein)
- CPT1A (carnitine palmitoyltransferase 1A)
- CPT1B (carnitine palmitoyltransferase 1B)
- CPT2 (carnitine palmitoyltransferase 2)
- DGAT1 (diacylglycerol O-acyltransferase 1)
- DGAT2 (diacylglycerol O-acyltransferase 2)
- LIPA (lipase A, lysosomal acid type)
- LIPC (lipase C, hepatic type)
- LIPE (lipase E, hormone sensitive type)
- LIPF (lipase F, gastric type)
- LIPG (lipase G, endothelial type)
- LPL (lipoprotein lipase)
- MGLL (monoglyceride lipase)
- MOGAT1 (monoacylglycerol O-acyltransferase 1)
- MOGAT2 (monoacylglycerol O-acyltransferase 2)
- MOGAT3 (monoacylglycerol O-acyltransferase 3)
- MTTP (microsomal triglyceride transfer protein)
- P4HB (prolyl 4-hydroxylase subunit beta)
- PLB1 (phospholipase B1)
- PNLIP (pancreatic lipase)
- PNLIPRP1 (pancreatic lipase related protein 1)
- PNLIPRP2 (pancreatic lipase related protein 2 (gene/pseudogene))
- PNPLA3 (patatin like domain 3, 1-acylglycerol-3-phosphate O-acyltransferase)
- PNPLA4 (patatin like domain 4, phospholipase and triacylglycerol lipase)
- SLC27A1 (solute carrier family 27 member 1)

Link: http://www.hmdb.ca/metabolites/HMDB54250
